microRNA set: Obox1
Species: Mus musculus
Database: miEAA, TransmiR Transcription factors precursor

microRNAs (2):
mmu-mir-101c, mmu-mir-6236
